Potassium, Dietary
Homo sapiens, Enrichr library PhenGenI Association 2021

Set type: genes mapped to variants associated with a trait
Resource: https://www.ncbi.nlm.nih.gov/gap/phegeni

Genes (10):
- APOH (apolipoprotein H)
- ARL4C (ARF like GTPase 4C)
- ARSJ (arylsulfatase family member J)
- CDCA7 (cell division cycle associated 7)
- HNRNPA1L3 (heterogeneous nuclear ribonucleoprotein A1 like 3)
- IRAK1BP1 (interleukin 1 receptor associated kinase 1 binding protein 1)
- MEI4 (meiotic double-stranded break formation protein 4)
- RPL5P7 (ribosomal protein L5 pseudogene 7)
- RPS20P12 (ribosomal protein S20 pseudogene 12)
- UNGP1 (uracil-DNA glycosylase pseudogene 1)
